Set: HTT
Species: Homo sapiens
Database: Harmonizome dataset Pathway Commons Protein-Protein Interactions
Description: huntingtin. Huntingtin is a disease gene linked to Huntington's disease, a neurodegenerative disorder characterized by loss of striatal neurons. This is thought to be caused by an expanded, unstable trinucleotide repeat in the huntingtin gene, which translates as a polyglutamine repeat in the protein product. A fairly broad range in the number of trinucleotide repeats has been identified in normal controls, and repeat numbers in excess of 40 have been described as pathological. The huntingtin locus is large, spanning 180 kb and consisting of 67 exons. The huntingtin gene is widely expressed and is required for normal development. It is expressed as 2 alternatively polyadenylated forms displaying different relative abundance in various fetal and adult tissues. The larger transcript is approximately 13.7 kb and is expressed predominantly in adult and fetal brain whereas the smaller transcript of approximately 10.3 kb is more widely expressed. The genetic defect leading to Huntington's disease may not necessarily eliminate transcription, but may confer a new property on the mRNA or alter the function of the protein. One candidate is the huntingtin-associated protein-1, highly expressed in brain, which has increased affinity for huntingtin protein with expanded polyglutamine repeats. This gene contains an upstream open reading frame in the 5' UTR that inhibits expression of the huntingtin gene product through translational repression. [provided by RefSeq, Jul 2008] (NCBI Entrez Gene Database, 3064)
Link: http://www.ncbi.nlm.nih.gov/gene/3064
Set type: interacting protein
Association: protein-protein associations from low-throughput or high-throughput protein-protein interaction data
Measurement: association by data aggregation

Genes (1025):
ABI1, ABR, ACAP2, ACOT11, ACSF2, ACTA1, ACTA2, ACTB, ACTBL2, ACTC1, ACTG1, ACTG2, ACTN4, ACTR2, ADAM10, ADD3, ADRM1, AGK, AGO2, AHNAK, AIDA, AKAP8L, AKT1, AKT1S1, AKT2,
AKT3, ALDOC, AMFR, ANAPC7, ANKFY1, ANKRD11, ANXA1, ANXA11, ANXA2, ANXA3, ANXA4, ANXA5, ANXA6, ANXA7, ANXA9, AP1G1, AP1M2, AP1S1, AP2A1, AP2A2, AP2B1, AP2M1, AP3B1, AP3D1, AP3M1,
AP3S1, APBB2, API5, APPL2, ARAF, ARAP1, ARAP3, ARCN1, ARF1, ARF3, ARF4, ARF5, ARF6, ARFGAP3, ARFGEF1, ARFGEF2, ARFIP2, ARFRP1, ARHGAP1, ARHGAP17, ARHGAP18, ARHGAP24, ARHGAP25, ARHGAP35, ARHGAP8,
ARHGEF1, ARHGEF10L, ARHGEF2, ARHGEF26, ARL1, ARL15, ARL2, ARL4A, ARL4C, ARL4D, ARL5A, ARL6IP1, ARL8A, ARL8B, ARPC1A, ARPC1B, ARPC5, ARPC5L, ASAH1, ASPH, ASPSCR1, ATG12, ATG16L1, ATG3, ATG5,
ATG7, ATM, ATP6V0C, ATP6V0D1, ATP6V1A, ATP6V1B2, ATP6V1C1, ATP6V1C2, ATP6V1D, ATP6V1E1, ATP6V1G1, ATP6V1H, ATR, ATXN2, AXIN1, BAIAP2, BASP1, BAZ1A, BAZ1B, BCAP29, BCAP31, BCCIP, BET1, BIN1, BLOC1S1,
BLOC1S2, BLOC1S4, BLOC1S5, BLOC1S6, BNIP1, BZW2, CA4, CAB39, CACYBP, CADPS2, CALM1, CALR, CANX, CAPN1, CAPN10, CAPN11, CAPN12, CAPN2, CAPN3, CAPN5, CAPN6, CAPN7, CAPN9, CAPNS1, CAPNS2,
CASK, CASP1, CASP2, CASP3, CASP6, CASP7, CASP8, CBS, CCDC126, CCDC50, CCDC88A, CCND1, CCT6A, CCT8, CD59, CDC23, CDC42, CDC42BPB, CDC42BPG, CDC42SE2, CDC5L, CDIPT, CDK1, CDK11A, CDK4,
CDK5, CENPV, CEP126, CEP63, CFL1, CHCHD2, CHD3, CHD4, CHEK1, CHMP1A, CHMP1B, CHMP2A, CHMP4B, CHMP5, CHMP6, CHP1, CHUK, CIB1, CISD2, CKAP5, CLASP1, CLASP2, CLCN7, CLN5, CLPB,
CLTA, CLTC, CNN2, CNP, CNPY3, CNTN1, COG3, COG4, COG5, COMMD3, COPB1, COPB2, COPE, COPG1, COPZ1, COX5A, COX5B, COX6A1, COX6B1, COX6C, CPLX1, CPNE1, CPNE3, CREBBP, CRMP1,
CSNK1A1, CSNK1D, CSNK2A2, CTBP1, CTNNB1, CTNND1, CTSA, CUL2, CUL5, CUX1, CYC1, DCTN1, DCTN2, DCTN3, DDB1, DGKK, DGKQ, DIAPH1, DIDO1, DIRAS2, DLG4, DNAJA1, DNAJA3, DNAJB1, DNAJB2,
DNAJC11, DNAJC21, DNAJC4, DNALI1, DNM1, DNM1L, DNM2, DNMBP, DOCK1, DOCK11, DOCK5, DOCK6, DOCK9, DOP1B, DPPA4, DPYSL2, DST, DTNBP1, DUSP10, DUSP3, DYNC1H1, DYNC1I2, DYNC1LI1, DYNC1LI2, DYNLL1,
DYNLRB1, ECH1, ECSIT, EEF1D, EGFR, EHD1, EHD4, EHMT1, EIF2AK2, EIF2B1, EIF2B2, EIF2B3, EIF2B4, EIF2B5, EIF2D, ELMO3, ELP1, ENO1, EPB41, EPB41L2, EPB41L3, EPB41L5, EPHA2, EPHB2, EPS8,
EPS8L2, EPS8L3, ERBB3, ERBIN, ERCC6L, ERGIC1, ERGIC2, ERGIC3, ERLIN1, ERLIN2, ETV4, EVL, EXOC1, EXOC2, EXOC3, EXOC4, EXOC5, EXOC6, EXOC7, EXOC8, EXPH5, EZR, F8A1, FBN2, FEM1B,
FERMT1, FEZ1, FGD3, FGD4, FICD, FIG4, FLII, FLNB, FLOT1, FNBP1L, FNBP4, FRMPD3, FTL, GAA, GADD45GIP1, GALC, GAPDH, GAPVD1, GARIN1B, GBA1, GBF1, GDI2, GFAP, GGA2, GIGYF2,
GIT1, GLYR1, GM2A, GNA11, GNAI1, GNAI2, GNAI3, GNAO1, GNAQ, GNAS, GNAZ, GNB1, GNB2, GOLGA7, GOLIM4, GOLPH3, GOLPH3L, GOLT1B, GOPC, GOSR1, GOSR2, GPM6A, GPRASP2, GPRC5A, GRB2,
GRIPAP1, GRM1, GRTP1, GSK3B, GTF3C3, GTPBP1, H3C2, HAP1, HAUS1, HAUS3, HAX1, HBS1L, HCFC1, HEY2, HEYL, HGS, HIP1, HIP1R, HLA-B, HLA-C, HMG20A, HMGA1, HNF4A, HNRNPC, HOOK1,
HOOK2, HOXC11, HOXC4, HSD17B10, HSP90AB1, HSPA1B, HSPA4, HSPA8, HSPD1, HYPK, IFT20, IKBKB, IKBKG, ILK, ILKAP, ING5, IPCEF1, IQGAP1, IQGAP2, IQGAP3, IRF9, IST1, ITCH, ITPK1, JAK1,
JAKMIP1, KAT2B, KHDRBS1, KIF11, KIF1A, KIF20B, KIF2A, KIF4A, KIF5B, KIFC1, KLC1, KLC2, KLC4, KLF11, KNTC1, KPNA3, LAMP1, LAMP2, LAMTOR3, LANCL1, LDHAL6A, LDOC1, LEMD3, LGMN, LGR5,
LIN7C, LMO7, LRBA, LRCH4, LRP10, LSAMP, LSG1, LYN, MACO1, MAD2L1, MAGEA3, MAGEB18, MAGEB6, MAP1LC3A, MAP1LC3B, MAP1S, MAP2K2, MAP2K3, MAP2K4, MAP3K10, MAPK1, MAPK13, MAPK14, MAPK3, MAPK7,
MAPK8, MAPK8IP3, MAPKAPK2, MAPKAPK3, MAPRE1, MARK2, MBD1, MBD4, MCM2, MED15, MED21, MED31, MEF2D, MEOX1, MGRN1, MID1, MIPEP, MKRN2, MOB1B, MON2, MOSPD2, MRE11, MRFAP1, MRFAP1L1, MTOR,
MTSS1, MTUS1, MVB12A, MVP, MYH9, MYO6, MYO7B, MYOF, NAAA, NAGLU, NAPA, NAPB, NAPG, NBR1, NCAPG, NCOR1, NCSTN, NDUFA13, NDUFA9, NDUFB10, NDUFB9, NDUFS1, NDUFS3, NDUFS5, NDUFV1,
NEDD1, NEGR1, NEK6, NEK9, NEU1, NEUROD1, NF1, NF2, NFKB1, NIBAN2, NKIRAS2, NME4, NPTN, NRAS, NRBP1, NSF, NSMCE3, NTM, NUB1, NUDC, NUP50, NUP58, ODF2L, OPCML, OPTN,
OSBP, OSBPL10, OSBPL11, OSBPL3, OSBPL8, OSTF1, OXSR1, P4HA1, PACSIN1, PACSIN2, PAK2, PALM, PCTP, PCYOX1, PDCD4, PDCD6, PDCD6IP, PDK2, PDS5A, PDS5B, PDZD8, PEX11B, PFN2, PGAM5, PHB1,
PHB2, PHLDA2, PHLDA3, PIAS1, PIAS4, PIBF1, PICK1, PIK3C2B, PIK3R1, PIK3R2, PIK3R3, PIK3R4, PIN1, PITPNA, PITPNB, PITPNM1, PKM, PKN2, PLA2G4A, PLA2G4B, PLEC, PLEK2, PLEKHA1, PLEKHA2, PLEKHA5,
PLEKHA7, PLEKHF2, PLEKHG3, PLEKHH1, PLIN3, PLP1, PLS1, PMF1, PML, PPA2, PPARG, PPL, PPM1A, PPM1B, PPP1CA, PPP1CB, PPP1R7, PPP1R9B, PPP2CA, PPP2R1B, PPP2R2A, PPP4R3A, PPP5C, PPT1, PRAF2,
PRKAA1, PRKAB1, PRKAG1, PRKAR2A, PRKCD, PRKDC, PRMT2, PRNP, PRPF40A, PRPF40B, PSAP, PSEN1, PSMB7, PSMC5, PSMD4, PTGES2, PTK2, PTK2B, PTK6, PTP4A1, PTPN1, PTPN6, PTPN9, RAB10, RAB11B,
RAB13, RAB14, RAB17, RAB18, RAB19, RAB1A, RAB1B, RAB20, RAB21, RAB23, RAB25, RAB2A, RAB33B, RAB35, RAB3GAP1, RAB3GAP2, RAB43, RAB5A, RAB5B, RAB5C, RAB6A, RAB7A, RAB8A, RAB9A, RABAC1,
RABEP1, RABGEF1, RABL2A, RABL3, RABL6, RAC1, RAC2, RACGAP1, RACK1, RALA, RALB, RAN, RANBP1, RANBP17, RANGAP1, RAP1A, RAP1GDS1, RAP2B, RAPGEF4, RASA1, RASL11A, RB1, RBX1, RCN2, REPS1,
REST, RHEB, RHOA, RHOF, RHOG, RHOJ, RHOQ, RHOT1, RHOT2, RIC8A, RIF1, RIMS1, RIN1, RINT1, RMND1, RNF20, RNF40, ROCK1, RPL4, RPS6KA1, RPS6KA3, RPS6KA4, RPS6KA5, RPS6KB1, RRAS,
RRAS2, RSF1, RSU1, RTN3, RUFY1, SACM1L, SAP30, SAR1A, SASH1, SCAMP1, SCAMP2, SCAMP3, SCAMP4, SCARB2, SCFD1, SCFD2, SCP2, SCYL1, SDF4, SEC22B, SEC23A, SEC31A, SEC61A1, SEC61B, SEC61G,
SEL1L, SELENBP1, SEPTIN10, SEPTIN11, SEPTIN14, SEPTIN2, SEPTIN7, SEPTIN8, SEPTIN9, SETD2, SFT2D2, SFT2D3, SGK1, SGK3, SH2D3A, SH3BP1, SH3GL2, SH3GL3, SH3GLB1, SH3GLB2, SHB, SHD, SIAH1, SIGMAR1, SIN3A,
SIRPA, SKP1, SLC25A12, SLC25A33, SLC30A9, SLC6A1, SMAD2, SMAD4, SMC1A, SMC2, SMC3, SMC4, SNAP23, SNAP25, SNAP29, SNAPIN, SNCA, SNF8, SNPH, SNTB2, SNX1, SNX12, SNX13, SNX14, SNX15,
SNX17, SNX2, SNX27, SNX3, SNX4, SNX5, SNX6, SNX7, SNX8, SNX9, SORBS1, SP1, SP3, SPART, SPC25, SPECC1L, SPTBN1, SQSTM1, SREBF2, SRGAP1, SRGAP2, SRGAP3, SRP9, SRRT, STAG1,
STAM, STAMBPL1, STARD10, STARD5, STARD7, STAT1, STAT3, STAT5A, STAT5B, STAT6, STEAP3, STIP1, STK38, STK39, STOML2, STX12, STX16, STX17, STX18, STX1A, STX1B, STX3, STX4, STX5, STX7,
STXBP1, STXBP2, STXBP3, SUMO1, SUPT5H, SWAP70, SYK, SYMPK, SYNE2, SYNJ2BP, SYP, SYT2, SYVN1, TACC1, TAF4, TAGLN2, TANK, TAOK1, TAOK3, TAP1, TAP2, TBC1D1, TBC1D10B, TBC1D15, TBC1D17,
TBC1D4, TBC1D9B, TBP, TCERG1, TEC, TELO2, TFRC, TGFBRAP1, TGM2, THY1, TJP1, TJP2, TLN1, TLN2, TM4SF19, TM9SF1, TMED1, TMED10, TNFAIP8, TNK1, TOGARAM1, TOM1, TP53, TP53BP2, TP63,
TP73, TPP1, TPR, TPX2, TRAF6, TRAFD1, TRAPPC3, TRAPPC4, TRAPPC5, TRIM24, TRIM28, TRIP10, TRRAP, TSC1, TSG101, TSHZ3, TTC19, TTC23, TTI1, TUBA1A, TUBB, TUBB1, TUBB2A, TUBB2B, TUBB3,
TUBB4A, TUBB4B, TUBB6, TUBB8, TUBGCP2, TXLNA, TXLNG, TXNDC11, UBAC1, UBC, UBE2E3, UBE2K, UBQLN1, UCHL3, UHRF1, ULK3, UNC93B1, UPF3A, UQCRC1, UQCRC2, UQCRH, URGCP, USE1, USH1C, USO1,
USP14, USP8, USP9X, UTP14A, VAC14, VAMP3, VAMP7, VAMP8, VAPA, VAPB, VASP, VAV2, VCP, VDAC1, VDAC2, VDAC3, VIPAS39, VPS11, VPS16, VPS18, VPS25, VPS26A, VPS28, VPS29, VPS33A,
VPS33B, VPS35, VPS36, VPS37B, VPS39, VPS45, VPS4A, VPS4B, VPS51, VPS52, VRK1, VTA1, VTI1A, WAC, WASF2, WASH2P, WASHC2A, WASHC4, WASHC5, WASL, WBP4, WDFY1, WDFY3, WDR91, WLS,
XAGE3, XPO4, XPO7, XPOT, XRCC6, YIF1A, YKT6, YWHAB, YWHAG, ZBTB16, ZDHHC17, ZFC3H1, ZFPL1, ZFYVE1, ZFYVE19, ZMAT2, ZMYND8, ZNF133, ZNF451, ZNF655, ZNF675, ZNF91, ZW10, ZWILCH, ZWINT
